Disease: immunodeficiency 43
Species: Danio rerio
Database: Alliance of Genome Resources disease annotations
Description: A primary immunodeficiency disease characterized by recurrent infections, reduced serum concentrations of immunoglobulin G and albumin due to rapid degradation of these proteins, abnormal renal or liver function, and excessive gastrointestinal protein that has material basis in homozygous or compound heterozygous mutation in B2M on chromosome 15q21.1.
Identifier: DOID:0111981
Synonyms: B2M deficiency; BETA-2-MICROGLOBULIN DEFICIENCY; hypercatabolic hypoproteinemia; IMD43
Parent terms: is a autosomal recessive disease; is a primary immunodeficiency disease; is a inherited metabolic disorder
Evidence codes: IEA electronic annotation

Associated genes (2):
- zmp:0000001138 (zmp:0000001138): implicated via orthology, IEA based on B2M (Hsa)
- b2m (beta-2-microglobulin): implicated via orthology, IEA based on B2M (Hsa)
